Organism: Arabidopsis thaliana
Source: Gene Ontology annotations
Aspect: biological process
Evidence codes: IBA biological aspect of ancestor

Genes annotated directly: involved in, IBA (4):
NUDX14, NUDX25, NUDX26, NUDX27

Further genes annotated to more specific terms (178):
ADK1, ADK2, ADSS, AGK2, APT1, APT2, APT3, APT4, APT5, APTX, ASE1, ASE2, ASE3, AT1G12000, AT1G16350, AT1G17410, AT1G20950, AT1G22170, AT1G30680, AT1G30820, AT1G31220, AT1G36280, AT1G47370, AT1G47845, AT1G51650,
AT1G56190, AT1G63660, AT1G70570, AT1G76550, AT1G79470, AT2G05140, AT2G07698, AT2G07741, AT2G19680, AT2G34890, AT2G35390, AT2G36580, AT2G37690, AT2G42910, AT2G44530, AT3G04050, AT3G06200, AT3G18680, AT3G25960, AT3G49160, AT3G52990, AT3G54470, AT3G55650, AT3G55810, AT3G60180,
AT3G60961, AT4G00895, AT4G02120, AT4G17360, AT4G18440, AT4G20320, AT4G23895, AT4G23900, AT4G25280, AT4G26210, AT4G26390, AT4G29480, AT5G08570, AT5G08670, AT5G08680, AT5G08690, AT5G42740, AT5G47030, AT5G47435, AT5G48960, AT5G56350, AT5G63680, ATHXK4, AtMg00040, atp1,
ATP3, ATP4, ATP5, ATP6-1, atp6-2, atp9, atpA, atpB, ATPC1, ATPC2, ATPD, atpE, atpF, atpH, atpI, ATPQ, CARA, CRSH, emb2742, ENO1, ENOC, FAC1, FBA1, FBA2, FBA4,
FBA5, FBA6, FBA7, FBA8, FMN/FHY, GAPC1, GAPC2, GAPCP-1, GAPCP-2, GC1, GK-1, HGPT, HINT3, HINT4, HIT3, HKL1, HKL3, HXK1, HXK2, HXK3, iPGAM1, iPGAM2, LOS2, MEE51, NDPK1,
NDPK2, NDPK3, NOGC1, PARG2, PDE334, PDE345, PEPR1, PFK1, PFK2, PFK3, PFK4, PFK5, PFK6, PFK7, PGI1, PGK, PGK1, PGM, PKP-ALPHA, PKP-BETA1, PKp3, PRS2, PRS3, PSKR1, PUR2,
PUR4, PUR5, PUR7, PYR4, PYR6, PYRB, PYRD, RNR2A, RSH1, RSH2, RSH3, TEJ, TIM, TPI, UK/UPRT1, UKL2, UKL3, UKL4, UKL5, UPP, VAB1, VAB2, VAB3, VHA-A, VHA-A2,
VHA-A3, VMA10, WAKL10

GO term: ribose phosphate metabolic process
The chemical reactions and pathways involving ribose phosphate, any phosphorylated ribose sugar.
Identifier: GO:0019693
Synonyms: ribose phosphate metabolism
Parent terms: is a organophosphate metabolic process; is a carbohydrate derivative metabolic process
Child terms with annotated genes: ribonucleotide metabolic process (173); ribose phosphate biosynthetic process (105); 5-phosphoribose 1-diphosphate metabolic process (5)
